# fungal infectious disease

Organism: Danio rerio
Source: Alliance of Genome Resources disease annotations
Evidence codes: IEA electronic annotation

A disease by infectious agent that results in infection, has material basis in Fungi, which pass the resistance barriers of the human or animal body.

Associated genes (21):
- ccl20a.3 (C-C motif chemokine ligand 20a, duplicate 3): marker via orthology, IEA based on CCL20 (Hsa)
- ccl20a.4 (C-C motif chemokine ligand 20a, duplicate 4): marker via orthology, IEA based on CCL20 (Hsa)
- ccl20b (C-C motif chemokine ligand 20b): marker via orthology, IEA based on CCL20 (Hsa)
- ccl20l (C-C motif chemokine ligand 20-like): marker via orthology, IEA based on CCL20 (Hsa)
- ccl38.1 (chemokine (C-C motif) ligand 38, duplicate 1): marker via orthology, IEA based on CCL2 (Hsa)
- ccl38.6 (chemokine (C-C motif) ligand 38, duplicate 6): marker via orthology, IEA based on CCL2 (Hsa)
- ccr11.1 (chemokine (C-C motif) receptor 11.1): marker via orthology, IEA based on CCR2 (Hsa)
- ccr2 (C-C motif chemokine receptor 2): marker via orthology, IEA based on CCR2 (Hsa)
- ccr6a (C-C motif chemokine receptor 6a): marker via orthology, IEA based on CCR6 (Hsa)
- ccr6b (C-C motif chemokine receptor 6b): marker via orthology, IEA based on CCR6 (Hsa)
- cyp2y3 (cytochrome P450, family 2, subfamily Y, polypeptide 3): implicated via orthology, IEA based on CYP2C19 (Hsa)
- hbl1 (hexose-binding lectin 1): implicated via orthology, IEA based on MBL2 (Hsa)
- hbl2 (hexose-binding lectin 2): implicated via orthology, IEA based on MBL2 (Hsa)
- hbl4 (hexose-binding lectin 4): implicated via orthology, IEA based on MBL2 (Hsa)
- mbl2 (mannose binding lectin 2): implicated via orthology, IEA based on MBL2 (Hsa)
- mhc2d8.45b1 (major histocompatibility complex class II d8.45b1): marker via orthology, IEA based on RT1-Db1 (Rno)
- mhc2dab (major histocompatibility complex class II DAB gene): marker via orthology, IEA based on RT1-Db1 (Rno)
- ptx3a (pentraxin 3, long a): implicated via orthology, IEA based on PTX3 (Hsa)
- ptx3b (pentraxin 3, long b): implicated via orthology, IEA based on PTX3 (Hsa)
- si:zfos-411a11.2 (si:zfos-411a11.2): implicated via orthology, IEA based on CYP2C19 (Hsa)
- tlr4ba (toll-like receptor 4b, duplicate a): marker via orthology, IEA based on Tlr4 (Rno)

Further genes annotated to more specific terms (128):
- mhc1zea (major histocompatibility complex class I ZEA)
- traf3ip2b (TRAF3 interacting protein 2b)
- il17rc (interleukin 17 receptor C)
- crp5 (c-reactive protein, pentraxin-related 5)
- trmt6 (tRNA methyltransferase 6 non-catalytic subunit)
- hhex (hematopoietically expressed homeobox)
- mhc2dgb (major histocompatibility complex class II DGB gene)
- prkd4 (protein kinase D4)
- eloa (elongin A)
- arf6b (ARF GTPase 6b)
- cxcr3.3 (chemokine (C-X-C motif) receptor 3, tandem duplicate 3)
- il1b (interleukin 1, beta)
- arpc5b (actin related protein 2/3 complex, subunit 5B)
- chia.3 (chitinase, acidic.3)
- il17ra1a (interleukin 17 receptor A1a)
- rragca (Ras-related GTP binding Ca)
- fut9d (fucosyltransferase 9d)
- cxcr3.1 (C-X-C motif chemokine receptor 3, tandem duplicate 1)
- cfbl (complement factor b, like)
- skp1 (S-phase kinase-associated protein 1)
- fut9b.3 (fucosyltransferase 9b, tandem duplicate 3)
- comta (catechol-O-methyltransferase a)
- chia.1 (chitinase, acidic.1)
- zgc:174904 (zgc:174904)
- cfb (complement factor B)
- vegfaa (vascular endothelial growth factor Aa)
- bfb (complement component bfb)
- arpc5a (actin related protein 2/3 complex, subunit 5A)
- mapk8b (mitogen-activated protein kinase 8b)
- mhc2dcb (major histocompatibility complex class II DCB gene)
- tnfa (tumor necrosis factor a (TNF superfamily, member 2))
- sdhaf4 (succinate dehydrogenase complex assembly factor 4)
- nos2a (nitric oxide synthase 2a, inducible)
- il1rl1 (interleukin 1 receptor-like 1)
- azin1a (antizyme inhibitor 1a)
- eif4ea (eukaryotic translation initiation factor 4ea)
- cxcl8b.3 (C-X-C motif chemokine ligand 8b, tandem duplicate 3)
- arf6a (ARF GTPase 6a)
- ft2 (alpha(1,3)fucosyltransferase gene 2)
- arpc5lb (actin related protein 2/3 complex subunit 5 like b)
- plat (plasminogen activator, tissue)
- ighd (immunoglobulin heavy constant delta)
- il15 (interleukin 15)
- zgc:173594 (zgc:173594)
- mhc1zja (major histocompatibility complex class I ZJA)
- prkd3 (protein kinase D3)
- il1fma (interleukin-1 family member A)
- comtb (catechol-O-methyltransferase b)
- si:ch1073-440p11.2 (si:ch1073-440p11.2)
- eif4e1b (eukaryotic translation initiation factor 4E family member 1B)
- cxcr3.2 (C-X-C motif chemokine receptor 3, tandem duplicate 2)
- eif4eb (eukaryotic translation initiation factor 4eb)
- fut9a (fucosyltransferase 9a)
- fthl29 (ferritin, heavy polypeptide-like 29)
- chia.4 (chitinase, acidic.4)
- il17a/f3 (interleukin 17a/f3)
- fut9b.4 (fucosyltransferase 9b, tandem duplicate 4)
- tnfrsf1a (tumor necrosis factor receptor superfamily, member 1a)
- stat1b (signal transducer and activator of transcription 1b)
- cct2 (chaperonin containing TCP1, subunit 2 (beta))
- tnfb (tumor necrosis factor b (TNF superfamily, member 2))
- ccl35.2 (chemokine (C-C motif) ligand 35, duplicate 2)
- c3a.4 (complement C3a, tandem duplicate 4)
- smap2 (small ArfGAP2)
- tlr9 (toll-like receptor 9)
- mapk8a (mitogen-activated protein kinase 8a)
- gc (GC vitamin D binding protein)
- wu:fl23c11 (wu:fl23c11)
- fut7 (fucosyltransferase 7 (alpha (1,3) fucosyltransferase))
- zmp:0000001132 (zmp:0000001132)
- ubxn4 (UBX domain protein 4)
- mhc1zba (major histocompatibility complex class I ZBA)
- chia.5 (chitinase, acidic.5)
- mhc1uba (major histocompatibility complex class I UBA)
- smarce1 (SWI/SNF related BAF chromatin remodeling complex subunit E1)
- itih3b.1 (inter-alpha-trypsin inhibitor heavy chain 3b, tandem duplicate 1)
- anp32a (acidic nuclear phosphoprotein 32 family member A)
- arpc5la (actin related protein 2/3 complex subunit 5 like a)
- c3a.1 (complement C3a, tandem duplicate 1)
- zgc:165582 (zgc:165582)
- mhc1uma (major histocompatibility complex class I UMA)
- cd209 (CD209 molecule)
- ada (adenosine deaminase)
- hbba2 (hemoglobin, beta adult 2)
- smap1 (small ArfGAP 1)
- crp6 (C-reactive protein 6)
- c3a.2 (complement C3a, tandem duplicate 2)
- crp7 (C-reactive protein 7)
- fut9b.2 (fucosyltransferase 9b, tandem duplicate 2)
- rela (RELA proto-oncogene, NF-kB subunit a)
- fut9b.1 (fucosyltransferase 9b, tandem duplicate 1)
- tlr1 (toll-like receptor 1)
- stat1a (signal transducer and activator of transcription 1a)
- vegfab (vascular endothelial growth factor Ab)
- eif4e1c (eukaryotic translation initiation factor 4E family member 1c)
- fthl27 (ferritin, heavy polypeptide-like 27)
- fth1b (ferritin heavy chain 1b)
- crp4 (C-reactive protein 4)
- si:ch211-241b2.5 (si:ch211-241b2.5)
- fthl28 (ferritin, heavy polypeptide-like 28)
- il17a/f1 (interleukin 17a/f1)
- lpin2 (lipin 2)
- nos2b (nitric oxide synthase 2b, inducible)
- fut9b.5 (fucosyltransferase 9b, tandem duplicate 5)
- mhc1zca (major histocompatibility complex class I ZCA)
- cftr (CF transmembrane conductance regulator)
- prkd2 (protein kinase D2)
- zgc:56095 (zgc:56095)
- crp3 (C-reactive protein 3)
- apcs (amyloid P component, serum)
- mhc1zfa (major histocompatibility complex class I ZFA)
- dennd1b (DENN domain containing 1B)
- anp32e (acidic nuclear phosphoprotein 32 family member E)
- s100b (S100 calcium binding protein, beta (neural))
- mhc2dbb (major histocompatibility complex class II DBB gene)
- traf3ip2a (TRAF3 interacting protein 2a)
- dhx36 (DEAH-box helicase 36)
- cxcl8b.1 (C-X-C motif chemokine ligand 8b, tandem duplicate 1)
- mhc1zda (major histocompatibility complex class I ZDA)
- azin1b (antizyme inhibitor 1b)
- fth1a (ferritin heavy chain 1a)
- sec13 (SEC13 homolog, nuclear pore and COPII coat complex component)
- fgf2 (fibroblast growth factor 2)
- tlr2 (toll-like receptor 2)
- cxcl8a (C-X-C motif chemokine ligand 8a)
- pstpip2 (proline-serine-threonine phosphatase interacting protein 2)
- chia.2 (chitinase, acidic.2)
- nup43 (nucleoporin 43)

Identifier: DOID:1564
Synonyms: Fungal Disease; fungal diseases; Fungal Infection; fungal infections; Fungus Disease; Fungus Diseases
Parent terms: is a Bacterial Infections and Mycoses
Child terms with annotated genes: cutaneous mycosis (72); subcutaneous mycosis (5); systemic mycosis (135); infective endocarditis (1); osteomyelitis (17); cryptococcosis (9); Central Nervous System Fungal Infections (5); Zygomycosis (1); Fungal Lung Diseases (58); Invasive Fungal Infections (41); Pneumocystis Infections (14)
